plastid gene expression
Arabidopsis thaliana, Gene Ontology annotations

The process in which a plastid gene's sequence is converted into a mature gene product or products (proteins or RNA). This includes the production of an RNA transcript as well as any processing to produce a mature RNA product or an mRNA or circRNA (for protein-coding genes) and the translation of that mRNA or circRNA into protein. Protein maturation is included when required to form an active form of a product from an inactive precursor form.

Identifier: GO:0140899
Parent terms: is a gene expression
Aspect: biological process
Evidence codes: IEA electronic annotation; IMP mutant phenotype

Genes annotated directly (3):
- EMB3114 (Mitochondrial transcription termination factor family protein): acts upstream of or within, IMP PMID:33391315
- KEA1 (K+ efflux antiporter 1): acts upstream of or within, IMP PMID:34235544 | involved in, IEA
- KEA2 (K+ efflux antiporter 2): acts upstream of or within, IMP PMID:34235544 | involved in, IEA
